iModulon: csgD iModulon
Species: Salmonella enterica Typhimurium LT2
Database: iModulonDB, dataset core
Regulator: csgD
Category: Uncharacterized
Overlap with the known regulon: precision 26%, recall 78%
Method: independent component analysis of an RNA expression compendium
Expression variance explained: 0.31%

Member genes:
- yaiC (STM0385): putative diguanylate cyclase/phosphodiesterase domain 1 [Signal transduction mechanisms]
- csgF (STM1140): curli production assembly/transport component, 2nd curli operon [Function unknown]
- csgE (STM1141): curli production assembly/transport component, 2nd curli operon [Function unknown]
- csgD (STM1142): putative transcriptional regulator [Transcription]
- csgB (STM1143): minor curlin subunit precursor [Function unknown]
- csgA (STM1144): curlin major subunit [Function unknown]
- csgC (STM1145): putative curli production protein [Cell wall/membrane/envelope biogenesis]
- ymdA (STM1146): putative periplasmic protein
- asnA (STM3877): asparagine synthetase A [Nucleotide transport and metabolism]
